COGN305
Homo sapiens, Harmonizome dataset DepMap CRISPR Gene Dependency

Neuroblastoma cell line (Cancer Dependency Map)

Link: https://depmap.org/portal/cell_line/ACH-001302
Set type: cell line
Association: gene-cell line associations by sensitivity of cell line to gene knockdown
Measurement: relative cell proliferation

Genes (839):
SLC14A1, VSX1, ZNF282, RMDN2, PLPPR1, EGLN3, NLGN4X, CST9L, USF3, MINAR1, LONRF2, INSR, DNAH9, ADAMTSL2, TM4SF20, NTSR2, TRPC1, U2AF1L4, CREB3L3, SIAE, CEP19, ANGPTL4, MAGEB16, MAGEB3, SLCO3A1,
GLB1L, PLEKHA5, NEFM, CAPN12, C8orf58, FREM3, NRN1, MLANA, CCDC171, RBMXL3, GPLD1, EXD1, SYCN, GPC3, CLRN3, C3orf22, TCERG1L, ADIPOQ, KRT80, CSN3, MMP21, ACVRL1, TMEM38B, VSIG8, CDX4,
SLC7A11, TNFRSF21, CHD3, MAP9, TMEM62, ASCL1, FZD9, GPR62, FRMD7, AMN1, ADAT1, MAGI1, MIMS2, RBP5, PLPPR5, ITGB1BP2, TRIM47, SIPA1L3, PAWR, RASGRF2, NDST3, IGFBP4, PHOX2A, LIPM, PANX3,
PLPP2, NCKAP5, FAHD1, MINPP1, FSD1, IRX6, MAST3, MTERF2, LYAR, OTUD3, TRIM72, GALC, APOM, GRXCR1, PRAMEF4, HAND1, FSCN1, UNC93A, CRELD1, SYTL3, TUBA3C, C1orf226, KCNH4, RASGRF1, PRIMA1,
CFAP77, RNASE9, SLC28A1, GBP2, SPG11, ABITRAM, TMEM215, MAGEE2, IZUMO1, TAOK3, P2RX3, POPDC1, TMEM151B, MAP3K12, TTC13, CCDC15, LEFTY2, TPRG1L, HSD17B14, NOX1, CNGB1, CARMIL3, DRGX, FAM20B, NCOA3,
CD80, PRR4, CLDN5, CYP2S1, CEP85L, CCDC117, CNNM2, DPRX, TLCD4, CYP2F1, KCNN1, KCNE5, SLC44A5, AGTR1, ADI1, GPATCH2, MMP26, TSKU, SFRP2, LRRC3C, PCDHAC1, HTR5A, TMEM260, AREL1, KLHDC7A,
NUDT14, TBX22, SERPINB10, DLEC1, FKBP10, DLX4, ULK1, ECEL1, NAPSA, TBC1D22B, SERPINB2, ACSBG1, CRB2, CNNM1, CCDC182, SLCO4A1, LPCAT1, JOSD1, SERPINA10, FGD2, SPEN, NICOL1, IFNW1, MBD4, IZUMO4,
OR5P3, DEFB132, DCXR, TEX36, FYTTD1, RABL6, CAMKK1, MKX, CAMKMT, CALCA, HFM1, LRRN4, ULK3, CRTAP, TRAF4, TRDN, CBLN2, LRTM1, RAD21L1, ZNF536, TM6SF1, TBC1D1, TPBGL, PTF1A, SLC39A5,
PRMT2, RBBP9, SDCBP2, KCTD15, ACSM4, IAH1, PARP16, KPRP, RIMKLA, RWDD1, ADAM7, TMEM132B, EPS8L1, ARRDC1, PEX11G, KCNK2, LSM1, MAN1B1, LIMCH1, VSTM2A, ARK2C, SMIM10, ATN1, ZNF624, SULT1C3,
MAFK, MPP4, OR8K5, GDE1, CACNG4, CCNJL, EN2, ASAH2, IGSF21, PCDH12, GGN, MOK, CA11, FGF13, NFATC4, H2AP, CFHR2, CHD6, CAPN3, CCDC178, JAKMIP3, TMEM235, BCL2L11, EPB41, DEFB134,
ARMH2, SLC9A5, ATG16L2, DHRS13, PI4K2A, SLC68A1, ACYP2, PDHA2, SCGN, TRIM17, GAST, RAD23B, TSPAN12, PRPS1L1, DBX2, PDGFD, RGMB, TMEM59, KRT82, TCTN2, TACC2, MREG, OCIAD2, PGGHG, SLC38A10,
GNG3, ST6GAL2, GSC2, PIM3, NPTXR, APOBEC1, ZACN, XYLB, DPYSL4, FOXR2, LILRA5, DIO2, TBX4, RBM43, ZNF8, IL13, FGA, PDE6A, ELOVL5, GALNT8, ALDH1B1, TAS2R46, CCDC160, SLAMF8, PCDHGB4,
RHBDL3, IGSF6, KPNA7, SLC44A2, CACNA1G, SLC6A17, HNRNPA0, POU5F2, ALDH7A1, COL3A1, WDR90, PARP4, PSG5, ANKK1, GBX2, TAP1, IRAK2, BCL9, RELL2, YY2, DND1, SEMA6B, EMX2, CHGA, BRI3BP,
AFF1, CYB5R1, JRKL, GREB1, PRKAG3, PLXND1, CCT6B, OR6C68, PARD3B, BSPRY, TMTC2, FEZF1, CTSF, SHROOM1, SRGAP3, SAFB2, TNNI3, ZNF850, PUDP, ANKRD61, SIK1, ARMCX2, KYNU, SPTAN1, NLGN2,
CYP26A1, KRTAP3-2, BOLL, OR4S2, UBXN6, SAGE1, DGKA, PATJ, PPP1R13L, SYN1, STEAP2, CLEC4G, CFAP100, INSYN2B, MOB2, ITSN1, ACOT6, RTCA, H3C6, CYP2A6, SLC22A23, USP53, SLC49A4, DCST2, IGF2BP3,
MAB21L1, SERTAD1, IRS1, PLEKHG3, OSR2, PTPRM, AJM1, FSCN3, ANKRD27, ECE1, PTPN12, MYCL, DHRS2, TOR1AIP1, PLXNA4, CCDC126, FZD1, HCFC2, WNT6, SRCIN1, PPM1E, GRM6, ARFGEF1, AZU1, ARHGAP27,
SLC25A20, RAB3A, TBX10, SYT3, FRMPD4, LZTS2, OPCML, WNK4, OLFML2A, HDHD5, C19orf81, NAP1L3, FOXO3B, PARD6G, SWI5, SS18L1, HARBI1, GDPD4, CTNND2, RHOH, CIRBP, HIRIP3, CTDSP1, ATG13, RABL2A,
CD1D, BTNL8, CERK, ACAA2, ZNF763, RRAS, GPR132, PCDH15, LIPI, LRRC58, KCNK3, SWSAP1, POMT1, DEFA5, MAP3K19, OSBPL10, BTN3A1, PLEKHF2, TPSD1, RGS11, CCDC190, TAFA1, DVL3, MANBAL, VEZF1,
SLC29A4, MARVELD3, SLC35F2, LRPAP1, LYL1, CD180, DIRAS3, GCDH, GCNT2, DAW1, ZNF485, OXGR1, BCO1, ELAPOR2, OR1L3, ZNF92, B3GALNT1, H3C1, ZNF808, NT5C, GRHL3, LRRC18, NOCT, CIB2, ODAD3,
PIGN, SLC23A3, VSTM4, TMEM233, FAM47C, ANGPT2, F13B, GDI1, SYTL5, GCC1, MOV10, SCGB3A1, MYO18A, GARIN6, GATA2, VKORC1, CASP7, TTLL12, NLRP13, GABRA3, PGP, LRP2BP, JPT1, C3orf62, BANK1,
HPGDS, OAS3, TREM1, MLLT1, PCYT1B, CCER2, DSC1, SPAG6, SRGAP1, CYP3A4, NEK10, ZNF780A, MS4A6E, SNX6, OR51A2, PROSER2, TAS2R38, OFD1, CDC42EP4, ATG4D, TIAM1, CYP11A1, GNA15, CENPF, RTL6,
SIGLEC12, TRIM35, AFAP1L1, MYSM1, ANGPTL2, ADISSP, GLA, RALGDS, FABP7, MST1R, ZIM3, SLC13A5, PYGM, FBLN2, M6PR, ZNF233, ADAMTSL5, C11orf91, PNPLA4, WIPF2, H4C13, CALML5, SHB, CFAP69, SMPD1,
ZNF146, IL7R, POFUT2, NFE2L3, NUDT8, TDRD3, AFTPH, APOE, STX19, ARID1B, TDRKH, SIPA1, KIAA2013, FETUB, SPICE1, LDOC1, SOX3, STAT5A, PASK, TRAM1, KLF10, CFAP96, FKBP11, OR56B1, SLC29A3,
AADACL4, PLD3, TMPPE, AGMO, KLHL15, ZNF18, TANK, ESM1, TAS2R30, OR4M1, PPP2R5B, UCP1, C1orf53, CDSN, MFAP3L, MARCHF11, CD151, HOXA5, RAB3D, NFKBID, RAB11FIP4, KRTAP19-3, KRTAP19-8, FURIN, MTMR10,
SLC4A1AP, BICD1, MAP1A, TXK, TMCO4, MTA1, FAM53A, CRYBB1, WFDC1, EDNRB, PBX4, FIBCD1, ANKRD52, SMAD9, UBE2O, ABHD11, IFT56, ADH1A, COL5A3, ZNF367, ZNF776, GABARAPL1, ARHGEF33, SAFB, TRPM5,
ADAMTS16, CNR2, VCF2, LRRC34, CYFIP1, PATE2, AQP1, DCLK1, TREML2, ZNF646, PDZD4, TCEA2, GALNT4, OSBP2, OTUB2, ENDOU, DLL3, IGSF1, SLC5A5, TMEM128, RTL1, RHBDF2, CYB561, GLI3, CDKN3,
SCN9A, ZC2HC1B, MAN2C1, FEM1C, HSPA6, PLCL2, ESYT3, TAS2R10, LHFPL5, NT5C3B, RAB43, CLN5, MMRN1, GORASP2, TMEM167A, COL15A1, TRAF5, C14orf180, FGF8, CARMIL1, BEX4, H2BC26, ASCL4, SHOX2, ZSWIM3,
IGF2BP1, C21orf58, RASA4, SH3RF2, ABCA13, ARPP19, UQCC4, IRS2, FGL1, TMT1A, KLKB1, RHOV, ATP6V0E2, STX1A, EPHB2, SLC1A4, EID2, YBX3, SLC25A41, EPC2, PHLPP2, LRRC14, OR1L1, MUCL1, AVPR1B,
ATG16L1, FAM194C, SCP2D1, AKR1B15, FAM219A, SYT8, CCNO, BABAM1, GPR137C, ZNF736, MPP1, MOCOS, RAB15, ALKBH7, OR5H15, FAM124A, SLC1A7, TMPRSS7, ZNF784, RPS6KA6, PRTFDC1, YJEFN3, OLFML1, KRTAP19-5, VWDE,
LRRC37A3, CACNG3, CLEC18B, APOL2, PHF20L1, HYAL3, FDFT1, POLD4, CRYAB, WNT1, PCDHA8, ALKBH3, MORC4, AEBP1, SSX2IP, ADD3, CDK2AP2, MCCD1, ZC2HC1A, S100A4, UBAP2, GLB1L3, LUZP4, GARIN2, ASTN1,
AFMID, RNF152, SLC6A11, MOAP1, PTPRB, PANK3, ZNF181, RPL22L1, ATAD2, RHBDL1, CDK19, MICAL2, PRKAR2A, SLC35B3, MARCHF1, KHDC1L, SGPP1, BTBD17, PAK3, SLC25A30, NIBAN3, HOXC13, REPS2, RTL10, EML6,
CD300LD, ZNF644, ZNF106, HTR1F, NUPR2, ENTREP3, TCP11, CCDC80, SIKE1, KLK5, PCDHB14, AP4S1, SLC39A4, DES, TEX11, ZSCAN16, SERINC3, LNP1, ZNF175, GRM7, OR2B2, NXPH2, ALDH2, SEPTIN12, IHH,
SFT2D2, PGLS, S100A3, NRG3, CPPED1, RBP7, PPM1D, PLEKHJ1, TMED9, ORAI3, DTX4, ISYNA1, H2AC25, MAP2K2, ZKSCAN3, CEP20, SPANXN1, EBF3, HOMER3, SSX1, NCOA1, DCAKD, FKBP5, NMRK2, ZIC4,
SH3GL3, CCDC71L, ZMAT1, NAT1, TMOD2, C1orf146, SPOPL, TRIB3, HLA-B, CBLIF, MTCL1, WDR86, VNN1, AK3
